Organism: Escherichia coli K-12
Source: Gene Ontology annotations
Aspect: molecular function
Evidence codes: IBA biological aspect of ancestor; IDA direct assay; IEA electronic annotation

Genes annotated directly (1):
- rfaD: enables, IDA PMID:7929099; IEA; IBA

GO term: ADP-glyceromanno-heptose 6-epimerase activity
Catalysis of the reaction: ADP-D-glycero-D-manno-heptose = ADP-L-glycero-D-manno-heptose.
Identifier: GO:0008712
Parent terms: is a racemase and epimerase activity, acting on carbohydrates and derivatives
